Disease: Leber congenital amaurosis 13
Species: Homo sapiens
Database: Rat Genome Database disease ontology annotations
Description: A Leber congenital amaurosis thatis characterized by mild or absent hyperopia, transient improvement of visual acuity, and eventual macular atrophy with severe disease progression and has material basis in mutation in the RDH12 gene on chromosome 14q23.3.
Identifier: DOID:0110330
Synonyms: LCA13; RDH12-RELATED CONDITION
Parent terms: is a autosomal dominant disease; is a autosomal recessive disease; is a Leber congenital amaurosis
Evidence codes: EXP inferred from experiment; IAGP association of genotype and phenotype

Genes annotated directly (1):
- RDH12 (retinol dehydrogenase 12): EXP from CTD PMID:25526675; IAGP from OMIM; IAGP from ClinVar PMID:15258582; 3 more
